Organism: Homo sapiens
Source: ChEA3 tissue library, breast
Content: genes co-expressed with the factor in samples of this tissue

Co-expressed genes (300):
TRAPPC2L, RPRM, ETFA, ZNF428, ZC3H15, C1orf56, MMACHC, RPS3, HMGN1P38, GID8, RPS27A, RPS7P11, ATP5MG, OLFM3, RP11-603J24.9, HMGN1P20, TBL1X, CAPN12, EMC3-AS1, GCC1, PCLAF, IL18BP, CETN3, HYPK, ATP5MC3,
RBM8A, EEF1AKMT1, FAM217B, RP11-163E9.1, RP11-43F13.1, RPL27A, AAGAB, TSEN34, PSMC1, RP11-367E12.4, RAE1, ATP5F1E, PTPN1, NUP93, ASCL2, PRMT1, HMGB1, PFDN4, PTCD1, MGMT, BRI3BP, RNASEH2C, PMS2P7, SNRPF, LLPH,
NSUN5P2, TBC1D30, H3-3B, GATC, ABT1, RPS14, MORF4L1, MTCH2, COX19, DAQB-143M3.10, RP11-529J17.3, TMEM120A, ATP5MJ, UBE2I, C15orf61, RPS27L, RP11-542C16.2, HMGB1P5, AFG3L2P1, NOX1, NUDT17, SYNJ2BP-COX16, RP11-397E7.2, NACA4P, DDB2,
RPL12P42, HMCES, HDDC3, TBC1D7, NOL11, THG1L, PRR11, LRRC75A, GATA3, PTPMT1, FUNDC1, B3GNT4, RP4-777O23.3, POLR2E, VAPB, ZMAT2, CDT1, RP11-434D12.1, SNRPD3, ATMIN, ANP32B, ZNF778, CELF1, SLC30A3, TRMT112,
CHRNA5, SPOUT1, PSMC6, KCNK15, RPL23AP57, EMC8, SDAD1P4, DNMT3B, GTF2IRD1P1, MOB4, PRICKLE4, RAD51C, SLC25A38, RPUSD2, CLIC2, PCDHA12, RPS28, ZMYND8, TRIM24, CBX3, NSUN5, GPR37L1, TUBD1, TYW2, SH3BP5,
RAD9A, EPM2AIP1, CCZ1B, HNRNPA3, DCAF7, GCSH, PPM1D, ALDH5A1, PPP2R5E, ANXA2R, FAM86JP, MSX2, TRIM59, VPS72, ABAT, CDYL2, TBCA, FOXP3, EBAG9, DDX19B, DDX54, GABPB1, UQCC5, KRT8, RPS24P8,
PRMT9, SUPT4H1, TTF2, ZNRF1, SNRPG, RP11-36C20.1, JARID2, TSN, RBM17, SRP14, MXD3, AP4B1, BLOC1S2, RP11-178C3.6, KRT18, PPP3CA, PSMD14, PPP1R3D, MSI1, CLUL1, LYRM2, RRM2B, LSMEM2, FMC1, USP10,
CYRIB, RPAIN, DHTKD1, MRPS18B, E2F6, FKBP11, RTF2, KRT18P40, STAG3L1, CTC-260F20.3, SGCG, DYNLL2, TMEM223, SET, TOP1, RP11-395C3.1, PSMD6, HSBP1, SPPL2A, COCH, CENPBD1P, MTREX, PSMG1, ECI1, PCDHA7,
CEP15, ZNF576, SKA2, SNRPE, BCAS3, PSMC1P10, CHLSN, RAP2C, STAG3L2, CCDC170, PRRT3, RSBN1L, RUMY4, VHL, TIMM8A, ZNG1B, BCAS2, TRPM7, PSMD9, HNRNPF, JTB, RPL36A, MRPS25, CASKIN1, TACO1,
PIGM, MPRIPP1, TRAV30, GRB2, KARS1, QNG1, UBE2J2, DBF4, TDH, PDRG1, RMND5B, FAM86EP, HNRNPK, GNL3L, GSPT1, MSI2, LIN7A, RHOXF2, RP11-470B22.1, KRT18P25, TLE1, DRC12, ABCG2, MIF4GD, ENSA,
USP7, MRM2, PARD6B, ENY2, MRPL33, TUBA5P, PRMT2, USP32, SNRPD1, TBX2, ADRA2C, ZSWIM5, BOLA3, TLK2, CSDE1, TATDN1, GTPBP4, PSMD12, ZNF468, P2RX5-TAX1BP3, RAD23B, PHLDA2, PGP, IMP3, SAE1,
NCOA3, SFXN4, RNASEK-C17orf49, UQCC6, MRPS12, RCN2, G6PD, MARVELD3, BRK1, PSMA7, MNX1, KICS2, TRIM37, EAF1, LL22NC03-80A10.6, RAB22A, GPR27, LDOC1, CLNS1A, COIL, JMJD8, RPAP3, BZW1, RSPH9, CDNF

Transcription factor: LHX1 (LIM homeobox 1)
